multicellular organismal-level water homeostasis
Danio rerio, Gene Ontology annotations

A chemical homeostatic process involved in the maintenance of a steady state level of water within extracellular body fluids, such as blood, xylem or phloem, of a multicellular organism. This is distinct from maintenance of cellular homeostasis, which occurs within a cell.

Identifier: GO:0050891
Synonyms: multicellular organismal water homeostasis
Parent terms: is a regulation of body fluid levels; is a multicellular organismal-level chemical homeostasis
Aspect: biological process
Evidence codes: IMP mutant phenotype; ISS sequence or structural similarity

Genes annotated directly (3):
- cftr (CF transmembrane conductance regulator): involved in, ISS
- foxi3a (forkhead box I3a): acts upstream of or within, IMP PMID:19757382
- tjp3 (tight junction protein 3): acts upstream of or within, IMP PMID:18275946
